Set: GOMF_RECEPTOR_LIGAND_INHIBITOR_ACTIVITY
Species: Homo sapiens
Database: MSigDB 2026.2.Hs, GO molecular function
Description: receptor ligand inhibitor activity
Exact source: GO:0141069

Members (14):
- CER1 (cerberus 1, DAN family BMP antagonist)
- CRHBP (corticotropin releasing hormone binding protein)
- DAND5 (DAN domain BMP antagonist family member 5)
- GREM1 (gremlin 1, DAN family BMP antagonist)
- HSP90AB1 (heat shock protein 90 alpha family class B member 1)
- IGFBP2 (insulin like growth factor binding protein 2)
- LGALS3 (galectin 3)
- LRRC32 (leucine rich repeat containing 32)
- LTBP1 (latent transforming growth factor beta binding protein 1)
- MICOS10-NBL1 (MICOS10-NBL1 readthrough)
- NBL1 (NBL1, DAN family BMP antagonist)
- NOG (noggin)
- NRROS (negative regulator of reactive oxygen species)
- TMEFF1 (transmembrane protein with EGF like and two follistatin like domains 1)
